# Dapap

Organism: Caenorhabditis elegans
Source: WormBase anatomy annotations

Embryonic cell of pedigree Dapap.

Genes expressed here (6):
- elt-6 (Transcription factor elt-6): WBPaper00040986
- fkh-2 (Forkhead box protein fkh-2): WBPaper00004461
- hlh-1 (Myoblast determination protein 1 homolog): WBPaper00002044
- lin-39 (Homeobox protein lin-39): WBPaper00040986
- pes-1 (Forkhead box protein pes-1): WBPaper00001926
- pha-1 (F-box domain-containing protein;FTH domain-containing protein): WBPaper00002047

Identifier: WBbt:0006535
Parent terms: is a body wall muscle cell from D lineage; is a embryonic cell; is a DLL muscle
